9+0 motile cilium (GO:0097728)
Mus musculus, miEAA, GO Annotations indirect mature

microRNAs (2):
mmu-miR-129-5p, mmu-miR-181a-5p
